SLITRK4 (Homo sapiens): relations recorded in curated interaction databases

SLITRK4 interacts with CDC42 (BioGRID) [PMID 31871319]; CNPY3 (IntAct/BioGRID) [PMID 28514442, 33961781]; LYN (BioGRID) [PMID 23503679]; NRAS (BioGRID) [PMID 30639242]; RAC1 (BioGRID) [PMID 31871319]; RAC2 (BioGRID) [PMID 31871319]; RAC3 (BioGRID) [PMID 31871319]; RHOA (BioGRID) [PMID 31871319]; RHOB (BioGRID) [PMID 31871319]; RHOC (BioGRID) [PMID 31871319]; RHOD (BioGRID) [PMID 31871319]; RHOF (BioGRID) [PMID 31871319]; RHOG (BioGRID) [PMID 31871319]; RHOH (BioGRID) [PMID 31871319]; RHOJ (BioGRID) [PMID 31871319]; RHOQ (BioGRID) [PMID 31871319]; RHOU (BioGRID) [PMID 31871319]; RHOV (BioGRID) [PMID 31871319]; RND1 (BioGRID) [PMID 31871319]; RND2 (BioGRID) [PMID 31871319]; RND3 (BioGRID) [PMID 31871319]; TGOLN2 (BioGRID) [PMID 35696571].